GO term: transcription initiation at RNA polymerase I promoter
Species: Danio rerio
Database: Gene Ontology annotations
Description: A transcription initiation process that takes place at a RNA polymerase I gene promoter. Ribosomal RNAs (rRNA) genes are transcribed by RNA polymerase I.
Identifier: GO:0006361
Synonyms: transcription initiation from Pol I promoter; transcription initiation from RNA polymerase I promoter
Parent terms: is a DNA-templated transcription initiation; part of transcription by RNA polymerase I
Child terms with annotated genes: RNA polymerase I preinitiation complex assembly (3)
Aspect: biological process
Evidence codes: IBA biological aspect of ancestor; IEA electronic annotation

Genes annotated directly (2):
- rrn3 (RRN3 homolog, RNA polymerase I transcription factor): involved in, IEA; IBA
- cavin1a (caveolae associated protein 1a): involved in, IBA

Further genes annotated to more specific terms (3):
- taf1b (TATA box binding protein (Tbp)-associated factor, RNA polymerase I, B)
- taf1c (TATA-box binding protein associated factor, RNA polymerase I subunit C)
- ubtf (upstream binding transcription factor)
